NCAM1 (Homo sapiens): relations recorded in MSigDB transcription factor motif sets

NCAM1 has its expression controlled by AHR; ATF2; CEBPA; CREB1; E2F1; ELF1; ETV4; FOXA1; FOXF2; FOXI1; FOXJ1; FOXJ2; FOXM1; FOXO4; FOXQ1; GABPA; GABPB2; GFI1; HMGA1; HNF1A; JUN; MAZ; MEF2A; MEIS1; MYOD1.
NCAM1 has its expression controlled by MYOG; NF1; NR3C1; POU2F1; POU6F1; RUNX2; SOX5; SOX9; SP1; SPI1; SRY; STAT3; STAT4; STAT5A; TCF3; VDR; ZEB1; ZNF384.